# ATP metabolic process

Organism: Xenopus laevis
Source: Gene Ontology annotations
Aspect: biological process
Evidence codes: IEA electronic annotation; ISS sequence or structural similarity

The chemical reactions and pathways involving ATP, adenosine triphosphate, a universally important coenzyme and enzyme regulator.

Genes annotated directly (1):
- fignl1.L (fidgetin-like 1 L homeolog): acts upstream of or within, ISS

Genes annotated directly: acts upstream of or within, IEA (14):
atp6v1al.L, atp6v1a.L, atp5f1b.S, atp5f1a.S, ak2.S, ak1.L, atp5f1a.L, atp5f1b.L, atp6v1b2.S, atp6v1b1.L, atp6v1a.S, ak2.L, ak1.S, atp6v1b2.L

Further genes annotated to more specific terms (56):
- aldoa.L (aldolase, fructose-bisphosphate A L homeolog)
- aldoa.S (aldolase, fructose-bisphosphate A S homeolog)
- aldob.L (aldolase, fructose-bisphosphate B L homeolog)
- aldob.S (aldolase, fructose-bisphosphate B S homeolog)
- aldoc.L (aldolase, fructose-bisphosphate C L homeolog)
- atp5f1c.L (ATP synthase F1 subunit gamma L homeolog)
- atp5f1c.S (ATP synthase F1 subunit gamma S homeolog)
- atp5f1d.L (ATP synthase F1 subunit delta L homeolog)
- atp5f1d.S (ATP synthase F1 subunit delta S homeolog)
- atp5mc2.L (ATP synthase membrane subunit c locus 2 L homeolog)
- atp5mc2.S (ATP synthase membrane subunit c locus 2 S homeolog)
- atp5mc3.L (ATP synthase membrane subunit c locus 3 L homeolog)
- atp5mc3.S (ATP synthase membrane subunit c locus 3 S homeolog)
- atp5mg.L (ATP synthase membrane subunit g L homeolog)
- atp5pb.L (ATP synthase peripheral stalk-membrane subunit b L homeolog)
- atp5pb.S (ATP synthase peripheral stalk-membrane subunit b S homeolog)
- atp5pd.L (ATP synthase peripheral stalk subunit d L homeolog)
- atp5pd.S (ATP synthase peripheral stalk subunit d S homeolog)
- atp5pf.L (ATP synthase peripheral stalk subunit F6 L homeolog)
- atp5pf.S (ATP synthase peripheral stalk subunit F6 S homeolog)
- atp5po.L (ATP synthase peripheral stalk subunit OSCP L homeolog)
- atp5po.S (ATP synthase peripheral stalk subunit OSCP S homeolog)
- bpgm.L (bisphosphoglycerate mutase L homeolog)
- bpgm.S (bisphosphoglycerate mutase S homeolog)
- eno1.L (enolase 1 L homeolog)
- eno1.S (enolase 1 S homeolog)
- eno3.L (enolase 3 (beta, muscle) L homeolog)
- eno4.L (enolase 4 L homeolog)
- foxk2.L (forkhead box K2 L homeolog)
- gapdh.L (glyceraldehyde-3-phosphate dehydrogenase L homeolog)
- gapdh.S (glyceraldehyde-3-phosphate dehydrogenase S homeolog)
- gck.L (glucokinase (hexokinase 4) L homeolog)
- gpi.L (glucose-6-phosphate isomerase L homeolog)
- gpi.S (glucose-6-phosphate isomerase S homeolog)
- hk1.L (hexokinase 1 L homeolog)
- hk3.L (hexokinase 3 L homeolog)
- hk3.S (hexokinase 3 S homeolog)
- hkdc1.L (hexokinase domain containing 1 L homeolog)
- hkdc1.S (hexokinase domain containing 1 S homeolog)
- parp1.L (poly(ADP-ribose) polymerase 1 L homeolog)
- pfkm.L (phosphofructokinase, muscle L homeolog)
- pfkm.S (phosphofructokinase, muscle S homeolog)
- pfkp.L (phosphofructokinase, platelet L homeolog)
- pfkp.S (phosphofructokinase, platelet S homeolog)
- pgam1.L (phosphoglycerate mutase 1 L homeolog)
- pgam1.S (phosphoglycerate mutase 1 S homeolog)
- pgam2.L (phosphoglycerate mutase 2 L homeolog)
- pgam2.S (phosphoglycerate mutase 2 S homeolog)
- pgk1.L (phosphoglycerate kinase 1 L homeolog)
- pgk1.S (phosphoglycerate kinase 1 S homeolog)
- pklr.L (pyruvate kinase L/R L homeolog)
- pklr.S (pyruvate kinase L/R S homeolog)
- pkm.L (pyruvate kinase M1/2 L homeolog)
- pkm.S (pyruvate kinase M1/2 S homeolog)
- tpi1.L (triosephosphate isomerase 1 L homeolog)
- tpi1.S (triosephosphate isomerase 1 S homeolog)

Identifier: GO:0046034
Synonyms: ATP metabolism
Parent terms: is a nucleoside triphosphate metabolic process; is a purine ribonucleotide metabolic process; is a purine ribonucleoside triphosphate metabolic process
Child terms with annotated genes: glycolytic process (38); ATP biosynthetic process (21); ATP generation from poly-ADP-D-ribose (1)
